peptidyl-lysine deacetylation
Homo sapiens, Gene Ontology annotations

The removal of an acetyl group from an acetylated lysine residue in a peptide or protein.

Identifier: GO:0034983
Parent terms: is a protein deacetylation; is a peptidyl-lysine modification
Aspect: biological process
Evidence codes: IDA direct assay; IMP mutant phenotype; ISS sequence or structural similarity

Genes annotated directly (3):
- SIRT2 (sirtuin 2): involved in, IDA PMID:23932781
- SIRT3 (sirtuin 3): involved in, IMP PMID:22309213; ISS
- SIRT4 (sirtuin 4): involved in, ISS
